positive regulation of axon extension
Bos taurus, Gene Ontology annotations

Any process that activates or increases the frequency, rate or extent of axon extension.

Identifier: GO:0045773
Synonyms: up regulation of axon extension; up-regulation of axon extension; upregulation of axon extension
Parent terms: is a positive regulation of cell growth; is a regulation of axon extension; is a positive regulation of developmental growth; is a positive regulation of axonogenesis
Regulates: positively regulates axon extension
Child terms with annotated genes: positive regulation of axon extension involved in axon guidance (3)
Aspect: biological process
Evidence codes: IBA biological aspect of ancestor; IEA electronic annotation; ISS sequence or structural similarity

Genes annotated directly (6):
- ISLR2 (immunoglobulin superfamily containing leucine rich repeat 2): involved in, IBA
- ZFYVE27 (zinc finger FYVE-type containing 27): involved in, ISS; IBA
- ISLR (immunoglobulin superfamily containing leucine rich repeat): involved in, IBA
- JUP (junction plakoglobin): involved in, ISS; IEA
- CDH2 (cadherin 2): involved in, ISS
- VIM (vimentin): involved in, ISS; IEA

Genes annotated directly: involved in, IEA (4):
SEMA7A, TWF2, MAP3K13, POU4F2

Further genes annotated to more specific terms (3):
BMPR2, MEGF8, DSCAM
